microRNA set: positive regulation of interleukin-1 production
Species: Mus musculus
Database: miEAA, miRPathDB GO Biological process mature

microRNAs (2):
mmu-miR-1943-5p mmu-miR-369-5p
